Organism: Homo sapiens
Source: Enrichr library DisGeNET
Set type: genes associated with a disease
Resource: https://www.disgenet.org

Genes (102):
ADAMTSL2, ANKRD11, B3GALT6, B3GLCT, BBS1, BBS4, BGN, BMP2, BMPR1B, BPNT2, CCBE1, CDKL5, CENPE, CEP120, CERT1, COL11A1, COL2A1, COL3A1, COMP, CUL4B, DYNC2H1, DYNC2I1, DYNC2I2, DYNC2LI1, FBN1,
FGD1, FGFR1, FGFR2, FGFR3, FMR1, GABRD, GDF5, GJA1, GPC3, GPC4, HDAC4, HDAC6, HDAC8, HERC2, IFT140, IFT172, IFT80, IHH, INPPL1, KCNAB2, KCNJ2, KDM5C, KMT2A, LAS1L, LIG4,
LMBR1, MAGEL2, MAP3K7, MASP1, MBD5, MECP2, MKKS, MKRN3, MKRN3-AS1, NDN, NGLY1, NIPBL, NOG, NPAP1, NSUN2, PIGL, PPM1D, PRDM16, PTH1R, PWAR1, PWRN1, RAD21, RECQL4, RERE, ROR2,
SDCCAG8, SETD5, SHOX, SHROOM4, SKI, SLC26A2, SMC1A, SMC3, SNHG14, SNORD115-1, SNORD116-1, SNRPN, SON, SPART, TBCE, TBL1XR1, TRIP11, TRPS1, TTC21B, UBE2A, USP9X, VPS13B, WDR19, WDR35, WDR81,
WNT7A, ZDHHC15

Set: Hypoplastic feet
